Phenotype: decreased circulating serum albumin level
Species: Rattus norvegicus
Database: Rat Genome Database, Mammalian Phenotype annotations
Description: blood serum albumin concentration below the normal range
Identifier: MP:0005419
Synonyms: hypoalbuminaemia; hypoalbuminemia; reduced circulating serum albumin level
Parent terms: is a abnormal circulating serum albumin level; is a decreased circulating protein level

Genes whose perturbation gives this phenotype (4):
- Alb (albumin): PMID:1690892
- F8 (coagulation factor VIII): PMID:24931420
- Gla (galactosidase, alpha): PMID:29979634
- Cftr (CF transmembrane conductance regulator): PMID:24608905
